M14.47 Protein synthesis
Homo sapiens, BloodGen3 blood transcription modules

Module aggregate: A2
Method: co-expression across 16 blood transcriptome conditions

Genes (18):
SUN2, RNF126, DNAJC8, ASMTL, ZNF317, NIT2, BOLA2, RRP8, QARS, RPS9, PARN, ZP3, FBXW4, MEPCE, RASAL3, LOC113386, PRICKLE4, OXLD1
